FMO4 (Homo sapiens): relations recorded in MSigDB transcription factor motif sets

FMO4 has its expression controlled by E2F1; E2F4; GATA1; RB1; TFDP1; TFDP2.